Organism: Homo sapiens
Source: Probes & Drugs

Targets (7):
- ALDH1A1 (aldehyde dehydrogenase 1 family member A1): biochemical pActivity 5.35
- GAA (alpha glucosidase): biochemical pActivity 4.43
- GLA (galactosidase alpha): biochemical pActivity 4.45
- HIF1A (hypoxia inducible factor 1 subunit alpha): biochemical pActivity 5.0
- HPGD (15-hydroxyprostaglandin dehydrogenase): biochemical pActivity 5.0
- IMPA1 (inositol monophosphatase 1): biochemical pActivity 4.53
- KDM4E (lysine demethylase 4E): biochemical pActivity 5.95

Compound: PD229804
